GOBP_REGULATION_OF_INTEGRIN_MEDIATED_SIGNALING_PATHWAY
Mus musculus, MSigDB 2026.2.Mm, GO biological process

regulation of integrin-mediated signaling pathway

Exact source: GO:2001044

Members (25):
Lamb1, Vtn, Lims1, Cd177, Plau, Timp1, Lama1, Flna, Serpine1, Slc2a10, Lypd10, Ctnna1, Dab2, Nid1, Itgb1bp1, Lypd11, Emp2, Lama2, Lamb2, Lims2, Cd63, Phactr4, Pcsk5, Loxl3, Lamc1
